Organism: Pseudomonas aeruginosa PAO1
Source: Gene Ontology annotations
Aspect: molecular function
Evidence codes: IBA biological aspect of ancestor; IEA electronic annotation; ISS sequence or structural similarity

Genes annotated directly (2):
- folK: enables, IEA; ISS; IBA
- PA0583 (hypothetical protein): enables, IEA; IBA

GO term: 2-amino-4-hydroxy-6-hydroxymethyldihydropteridine diphosphokinase activity
Catalysis of the reaction: 2-amino-4-hydroxy-6-hydroxymethyl-7,8-dihydropteridine + ATP = (2-amino-4-hydroxy-7,8-dihydropteridin-6-yl)methyl diphosphate + AMP + 2 H+.
Identifier: GO:0003848
Synonyms: 2-amino-4-hydroxy-6-hydroxymethyldihydropteridine pyrophosphokinase activity
Parent terms: is a diphosphotransferase activity
